# ribonucleoprotein complex

Organism: Drosophila melanogaster
Source: Gene Ontology annotations
Aspect: cellular component
Further genes annotated only to more specific terms: 614
Evidence codes: IBA biological aspect of ancestor; IDA direct assay; IEA electronic annotation; IPI physical interaction; ISS sequence or structural similarity

A macromolecular complex that contains both RNA and protein molecules.

Genes annotated directly (22):
- AGO1 (Argonaute-1): part of, IDA PMID:22055292
- CG10803 (uncharacterized protein): part of, ISS; IBA; IEA
- dbe (dribble): part of, IDA PMID:16542639
- Dhc64C (Dynein heavy chain 64C): part of, IDA PMID:18282112
- Dp1 (Dodeca-satellite-binding protein 1): part of, IDA PMID:17890223
- heph (hephaestus): part of, IDA PMID:19131435
- HnRNP-K (Heterogeneous nuclear ribonucleoprotein K): part of, ISS PMID:8253214; ISS PMID:9128243
- Hrb27C (Heterogeneous nuclear ribonucleoprotein at 27C): part of, IDA PMID:1730753; IPI with sqd PMID:1730753; IDA PMID:17890223; IBA; 1 more
- Hrb87F (Heterogeneous nuclear ribonucleoprotein at 87F): part of, IDA PMID:1730753; IPI with sqd PMID:1730753; IBA; IEA; 1 more
- Hrb98DE (Heterogeneous nuclear ribonucleoprotein at 98DE): part of, IDA PMID:1730753; IPI with sqd PMID:1730753; IBA; IEA; 1 more
- lost (lost): part of, IDA PMID:21752933
- Mkrn1 (Makorin 1): part of, IDA PMID:31978041
- mle (maleless): part of, ISS; IBA
- Nbr (Nibbler): part of, IDA PMID:22055292
- orb (oo18 RNA-binding protein): part of, IPI with rin PMID:24069162
- pAbp (poly(A) binding protein): part of, IDA PMID:17890223; IBA
- rump (rumpelstiltskin): part of, IDA PMID:21752933; IBA
- Sbp2 (SECIS-binding protein 2): part of, IDA PMID:19223320
- shep (alan shepard): part of, IEA; IBA
- snf (sans fille): part of, IDA PMID:19727396
- ssx (sister-of-Sex-lethal): part of, IEA; IBA
- Sxl (Sex lethal): part of, IEA; IBA

Genes annotated directly: part of, IBA (17):
- bru1 (bruno 1)
- bru2 (bruno 2)
- bru3 (bruno 3)
- CG10077 (uncharacterized protein)
- CG14443 (uncharacterized protein)
- CG2931 (uncharacterized protein)
- CG33158 (uncharacterized protein)
- CG4612 (uncharacterized protein)
- CG7879 (uncharacterized protein)
- eEF2 (eukaryotic translation elongation factor 2)
- fus (fusilli)
- glo (glorund)
- mahe (maheshvara)
- Pof (Painting of fourth)
- Rm62 (Rm62)
- Syp (Syncrip)
- tut (tumorous testis)

Genes annotated directly: part of, IEA (14):
- Rpp14b (Ribonuclease P/MRP subunit p14 b)
- Pop5 (POP5 ribonuclease P/MRP subunit)
- Rpp14a (Ribonuclease P/MRP subunit p14 a)
- mRpS5 (mitochondrial ribosomal protein S5)
- elav (embryonic lethal abnormal vision)
- La (La autoantigen-like)
- fne (found in neurons)
- Larp7 (La related protein 7)
- maca (maca)
- RpL7A (Ribosomal protein L7A)
- Rpp21 (Ribonuclease P/MRP subunit p21)
- RpS2 (Ribosomal protein S2)
- hoip (hoi-polloi)
- Rbp9 (RNA-binding protein 9)

Genes annotated directly: part of, ISS (5):
mRpL41, mRpL10, CG5347, CG12477, CG5334

Identifier: GO:1990904
Synonyms: protein-RNA complex; RNA-protein complex; RNP
Parent terms: is a protein-containing complex
Child terms with annotated genes: spliceosomal complex (195); telomerase holoenzyme complex (2); sno(s)RNA-containing ribonucleoprotein complex (22); X chromosome located dosage compensation complex, transcription activating (8); small nuclear ribonucleoprotein complex (95); ribonuclease P complex (13); preribosome (80); RNAi effector complex (94); multi-eIF complex (3); ribosomal subunit (173); signal recognition particle (8); pre-snoRNP complex (2); cytosolic translation preinitiation complex (21); histone pre-mRNA 3'end processing complex (3)
